Regulator (lncRNA or gene): N-BLR
Species: Homo sapiens
Database: LncTarD

Negatively regulated targets (1):
- MIR200C (microRNA 200c): Gastric adenocarcinoma, interact with protein, cell migration(+);cell invasion(+);epithelial to mesenchymal transition(+); PMID 30970439
